MXD4 (MAX dimerization protein 4)
Homo sapiens, ChEA3 tissue library, lung

Content: genes co-expressed with the factor in samples of this tissue

Co-expressed genes (300):
RP11-341N2.5, RP11-90H3.1, PPATP1, NUDT17, RPL31P12, NELFA, CTD-2651B20.5, RPL34P31, ZNF791, TRHDE, RP11-157L3.11, RPL10P5, SYCE1L, ELMOD1, MCM8, FAM229A, SMIM31, CTRC, HMGXB3, AC026248.1, FBXO16, FBXO25, ADPRS, HPS1, TECPR1,
TFAP4, FKTN, SIPA1L2, GRIN3B, CES4A, AF111168.1, DBR1, ACAP3, FAM27D1, ARID4A, RFX4, ZNF90, ANKRD13C, PRDM7, PRPF4, RASL10B, GTF2IP1, INSL4, FNBP1P1, REEP2, MS4A10, FAM43A, RFFL, RP11-1016B18.1, ZNF362,
ATXN10, PCSK2, RP11-791G16.2, C6orf120, ATF7IP2, BBIP1, POLL, COX7C, PDE7B, FLT3LG, IGHVII-28-2, PIGK, CCDC8, ZDHHC4, CEP68, UNC45B, TTPA, AC093642.5, TRPM1, SNX19, BASP1, RTN4, ACBD6, RP11-864N7.2, MAGED1,
MOV10L1, RP11-234A1.1, PIPOX, SLC25A20, NISCH, PPP1R12C, RNF212, ENY2, BNIPL, QSER1, PPP3CA, GDPD1, ZNRF1, RPL34, KIAA2013, ACOX3, EVA1B, GALNT17, RDH5, FLJ42102, CSNK1G1, TBX6, ZNF114, AKT1S1, ATP11C,
COG1, PCDHA5, RGS11, CDC16, SLC25A32, RPS7P1, ZNF682, ANAPC16, CPED1, MAP1LC3C, ABC7-42404400C24.1, CYP4F8, VASP, AC000095.12, ZNF428, SPAG7, SEC14L6, SIK2, ITGA11, GABBR2, RP5-859M6.1, ZNF567, PRKAR2A, TLE5, RPL6P27,
IREB2, AC013461.1, ZNF358, TINF2, NFIA, OTUD5, RHOT1, EPB41L3, LRRC1, SEMA6D, DIS3L2, COPZ2, SOX6, SCN2A, MAGEH1, PARVA, CABP7, RP11-270M14.1, ZCCHC24, CCDC25, CD200, CCNI, COL16A1, LRRC37A17P, COQ6,
TOMM7, PRMT6, PKNOX1, DECR1, MGMT, RP11-730A19.5, IDH3A, SSBP3, HADH, PCDHGC3, ADD1, ZSCAN22, IZUMO2, ATG13, CXorf38, LDB1, ZNF573, ILDR1, ZC3H7B, TBX2, ZNF404, TMEM98, AK5, SGIP1, ZNF598,
TBC1D22A, RHOBTB3, EDNRA, PPM1F, SIM2, DENND2A, CACNA1G, FAM234A, ZBTB26, MRC2, LRWD1, KLHL3, BAIAP3, C10orf67, RSPH9, RPL23, NAGK, CKAP4, CCDC80, CCDC77, GPSM1, CTB-167G5.6, SGCD, MIMS2, ARHGEF17,
ADGRA2, HOXB3, NES, SYF2, NBL1, HS6ST1, SETD1B, FBXL7, CCNI2, SEC22C, CAP2, USP14, EPHA10, LEKR1, XDH, NBPF25P, KLHL20, CNN3, PLXNA3, LINC02693, TLCD2, NAP1L6P, CARM1LP, ZNF316, C6orf89,
PTN, CAMK2N1, PAG1, DBN1, DDR2, NFATC4, POLR3H, RP11-365F18.3, WASF3, MSRB2, AC111200.2, PCBP4, EMILIN1, EFEMP2, PCDHGB7, LAMB2, MICAL1, SEPTIN11, RXRA, CHST12, ZCCHC10, PCOLCE, ZBTB21, ZDHHC14, INO80D,
ADAMTS7, CTIF, GNA11, ZBTB47, TSPAN9, SLC33A1, CDHR4, TMEM35A, SMPDL3A, ZNF764, ANXA6, RP11-358L22.2, DAB2IP, NPAP1P2, ZNF630, PDZRN3, IRAG1, CDKN1C, ZBTB22, PCDHGA6, PLA2G4D, FKBP10, OTUD4, LRCH4, MED22,
XAB2, PAMR1, RP11-390M11.1, MXRA8, PTGIS, RP11-461G12.2, ZNF799, ATOH8, FGFR1, RHBDF1, GNAI2, TCF21, MPP4, PRPF39, TCEAL7, SLC39A13, ZFTA, ZNF257, SULT1C4, GAK, PXDC1, ZEB1, QARS, UBN1, ZNF106
